# rno-miR-300-3p

Organism: Rattus norvegicus
Source: miRDB v6.0
Method: targets predicted by MirTarget, scored from 50 to 100; a score above 80 is most likely real

Predicted targets, score 80 to 90 (39):
Abce1 B4galt1 C3ar1 Dek Eif4enif1 Fnip1 Gmfb Gnpda2 Hk1 Ift74 Igsf11 Klhl20 Krcc1 Lgals12 Mapk8 Nck2 Oxr1 Poldip2 Ppp2r2d Psma8 Ptprm Rab18 Rab6b Ran Rarb
Rfx7 Rgs7 Sbno1 Supt7l Tectb Tent4b Tmem243 Tshz3 Vom2r32 Vom2r75 Vps35 Zc3h6 Zfp46 Znrf2

Predicted targets, score 90 to 100 (13):
- Tspan7 (tetraspanin 7)
- Senp6 (SUMO specific peptidase 6)
- Arl8b (ARF like GTPase 8B)
- Il13ra1 (interleukin 13 receptor subunit alpha 1)
- Zfand6 (zinc finger AN1-type containing 6)
- Gnpnat1 (glucosamine-phosphate N-acetyltransferase 1)
- Cmtr2 (cap methyltransferase 2)
- Srsf6 (serine and arginine rich splicing factor 6)
- Smarca1 (SNF2 related chromatin remodeling ATPase 1)
- Stc1 (stanniocalcin 1)
- Zbtb44 (zinc finger and BTB domain containing 44)
- Thbs1 (thrombospondin 1)
- Slc4a4 (solute carrier family 4 member 4)
